# granular corneal dystrophy 1

Organism: Homo sapiens
Source: Alliance of Genome Resources disease annotations
Evidence codes: IAGP association of genotype and phenotype

A granular corneal dystrophy that is characterized by recurrent erosions and gray crumb-like opacification located in the cornea, proteinaceous rock candy-like deposits in the anterior stroma and subepithelium, and progressive vision loss later in life as deposits move into the central vision, and has material basis in autosomal dominant inheritance of heterozygous mutation of transforming growth factor beta-induced gene located in chromosome 5q31.1, which encodes keratoepithelin. Abnormalities lead to increased protein deposition and disruption of the corneal surface.

Associated genes (1):
- TGFBI (transforming growth factor beta induced): implicated, IAGP

Identifier: DOID:0080530
Synonyms: CDGG1; corneal dystrophy granular type; Corneal dystrophy punctate or nodular; GCD1; Granular Corneal Dystrophy, Type I; Groenouw type I corneal dystrophy
Parent terms: is a granular corneal dystrophy
